Thrombocytopenia 3
Homo sapiens, Rat Genome Database disease ontology annotations

Identifier: DOID:9002574
Synonyms: THC3; Thrombocytopenia, Autosomal Recessive, 3
Parent terms: is a thrombocytopenia
Evidence codes: EXP inferred from experiment; IAGP association of genotype and phenotype

Genes annotated directly (1):
- FYB1 (FYN binding protein 1): EXP from CTD; IAGP from ClinVar; IAGP from OMIM; 1 more
